ZNF574 (zinc finger protein 574)
Homo sapiens, ChEA3 tissue library, innate immunity

Content: genes co-expressed with the factor in samples of this tissue

Co-expressed genes (300):
WDR5B, RPL13AP23, RP11-401N16.2, RP11-755J8.1, HNF1B, RP11-38C17.1, AL356289.1, POM121L1P, RP11-98J23.1, IGLV3-1, APOM, IGLV3-12, PRDM12, C16orf82, CTB-2L9.1, CTC-505O3.1, RPL17P37, KIF4CP, OR4K2, RP11-552J9.1, XTBD1P2, MTCO1P56, PRSS2, RP11-348M3.6, RP11-73M18.11,
CTD-3093B17.2, AC013470.8, RP3-455H14.1, RP11-652G5.2, RP11-59H7.1, TEX13D, DOC2GP, AGGF1P10, RP11-363I22.3, RP11-451O13.1, CABP5, HMGN1P8, RP11-289I10.2, PGM5P4, TRIM62, RP11-640N20.1, RP11-804F13.2, RP11-212P7.1, MTMR8, UBE2D3P2, MAST3, H1-12P, RP11-266L9.3, DMRTC2, PRSS1,
BEND3P1, C9orf43, RP11-114F3.2, DDX20, SLC6A16, RNF216P1, GPR75, BCL6B, FAM194C, LBHD1, KRT42P, ADCY10, SLC25A42, HHIPL1, DNAJB7, ECT2L, PALB2, RP11-175P13.3, ADAMTSL2, SULT2B1, PCDHGB2, UBA52P7, RP11-6B6.3, HYLS1, SULT1C5P,
TARS2, MRPS21P9, IGHV3-74, CHIAP2, GYPE, ZNF616, RTTN, RP11-192C21.1, EEF1B2P1, G6PC2, RP11-1012A1.4, DUSP8P5, PFN4, PRSS55, RP11-167N24.3, RPL30P14, RP11-345J4.6, PCDHGC5, KRT18P41, DRC12, CYP3A7, ADAMTSL5, EGF, BET1L, CH17-125A10.1,
RP11-727F15.14, PRAMENP, RP3-472M2.2, IGHJ6, LIN9, AC006987.4, ERAL1, BMS1P7, DUX4, ZSCAN22, ITSN2, NOL10, MGAT4EP, ZCWPW2, MKX, PMP2, AC005300.5, ADCY10P1, STPG2, NCOA5, CCDC13, DUX4L19, TTN, RP11-778D9.4, ZNF570,
DNAJC30, RP11-613M5.2, IGHVII-23-1, KCNQ5, PABPC1P1, DSCAML1, SDHAP1, IGLC5, TBC1D27P, ZNF200, MPIG6B, TPTE2P1, AC092106.1, TMEM232, CADPS2, SLC10A1, TMPRSS7, PIGO, CCDC28A-AS1, RPS18P12, DHX30, SPDYE11, APOBEC3C, SPDYE9, GLUD1P3,
GPR4, RP11-333E13.2, RP11-791G16.2, LMNTD1, TINF2, RNF222, RP1-223H12.5, POMT1, TP53I11, IST1, PATE4, SPDYE1, RNF123, LRRC56, NEURL1, VWA2, RGS22, RP11-365F18.3, COL4A4, KIZ, FOXO1, FBXO8, METTL17, BBS12, DHRS1,
CSNK1A1P1, GYPA, MED15P9, SLC25A41, BHMT2, RP11-483G21.3, HMGN1P10, EPS15L1, MAP3K15, PTPRVP, AC012454.4, ZNF585A, AC012513.4, NUP54, ZNF552, DCHS2, KLHL11, RP11-261C10.7, B3GNT7, TYK2, SCML4, XXBAC-BCX105G6.12, NUDT4B, NUDT4P2, RP11-179A10.2,
RP11-102M11.1, FUT6, ZNF382, HNRNPA1P3, CRCP, EEF1AKMT2, PCSK7, SMAGP, RP11-381O7.3, ZNF557, TSPAN31, AIPL1, RPL7AP26, NBR2, ASB15, MED21, PRKD2, RPS20P22, RP11-255H23.2, PCDHGA6, SSX5, SMYD5, ACTR5, SPDYE21, CMC4,
FLT4, TXK, ADH6, EGFL6, EPHA1, TBC1D25, SPATA2P1, MAF1, DDX49, MAP4K1, FAM110A, ANGPTL1, ZNF138, DLX6, FAAHP1, SPAAR, MTRNR2L5, ZNF747, FADS6, CTSLP2, DBNL, RBM45, RP11-23E10.4, BICDL2, SHC1P2,
SH2D6, RP11-974F13.5, IGLC1, AC019109.1, UCKL1, ELP5, MMS19, GBP6, AGAP12P, ANKRD55, SMIM15, DELEC1, STPG1, ASZ1, TMEM210, RP11-294O2.1, WFDC12, AC005086.1, AKR1D1, PRUNE1, CCDC22, GP2, MIA2, SULT2A1, KBTBD12,
SH2D3C, CCDC148, RP11-638I2.10, RP11-566K19.12, RP11-175B9.3, ARHGAP8, CTD-3138B18.4, ZNF157, TERF1, UGT2B7, IL12RB1, MRPL53P1, RDH8, THOP1, MPP4, RCC1, ALKBH1, TESK2, TLR9, AC254944.1, SLC30A2, TMEM92, FCRL1, EXOC2, MUC21
